GO term: negative regulation of protein localization
Species: Rattus norvegicus
Database: Gene Ontology annotations
Description: Any process that stops, prevents or reduces the frequency, rate or extent of a protein localization.
Identifier: GO:1903828
Synonyms: down regulation of cellular protein localisation; down regulation of cellular protein localization; down-regulation of cellular protein localisation; down-regulation of cellular protein localization; downregulation of cellular protein localisation; downregulation of cellular protein localization
Parent terms: is a regulation of protein localization; is a negative regulation of biological process
Regulates: negatively regulates intracellular protein localization
Child terms with annotated genes: negative regulation of protein transport (154); negative regulation of protein localization to chromatin (10); negative regulation of protein localization to lysosome (2); negative regulation of protein localization to nucleus (52); negative regulation of protein localization to microtubule (5); negative regulation of protein localization to cilium (6); negative regulation of protein localization to mitochondrion (10); negative regulation of protein localization to cell periphery (40); negative regulation of protein localization to centrosome (4); negative regulation of protein localization to chromosome, telomeric region (1); negative regulation of protein localization to membrane (41); negative regulation of protein localization to endoplasmic reticulum (3); negative regulation of protein localization to endosome (1); negative regulation of protein localization to cell leading edge (1); negative regulation of protein localization to cell surface (12)
Aspect: biological process
Evidence codes: IEA electronic annotation; IMP mutant phenotype; ISO sequence orthology

Genes annotated directly (4):
- Ttbk2 (tau tubulin kinase 2): acts upstream of or within, ISO
- Tp53inp2 (tumor protein p53 inducible nuclear protein 2): acts upstream of or within, ISO
- Vps35 (VPS35 retromer complex component): involved in, IEA; ISO
- Gripap1 (GRIP1 associated protein 1): involved in, IMP PMID:10896157

Further genes annotated to more specific terms (263):
Abcc8, Abhd17a, Abhd17b, Abhd17c, Abi3, Actn2, Acvr1c, Adra2a, Adtrp, Akap1, Akt1, Aldh7a1, Angpt1, Ankrd13a, Anxa1, Anxa13, Anxa5, Ap2m1, Apod, Apoe, App, Arf6, Arrb1, Astn2, Aurkb,
Bag3, Bag4, Bard1, Bcl2l1, Bmp8a, Btf3, Btf3l9, C8h11orf65, Cabp1, Ccn3, Cd200, Cd36, Cd36l1, Cdh1, Cdk2, Cdk5, Cdk9, Cdkn2a, Chga, Chp1, Cldn18, Cltc, Commd1, Cops9, Crhr2,
Csk, Ctnna1, Cyp51, Dab2, Dclk1, Dclk2, Dclk3, Derl2, Derl3, Dnaja1, Drd2, Drd3, Drd4, Ei24, Eny2, Epha5, Erlec1, Erp29, F2r, Fam3d, Fam76b, Fbxo4, Fermt1, Fkbp1b, Foxo1,
Frmd4a, Fzd9, Gbp1, Gdi2, Ghrl, Ghsr, Gnao1, Gnaz, Gopc, Gpm6b, Grk2, Grm1, Gsk3b, Hadh, Hdac1, Hdac3, Hectd1, Hmgcr, Hnf4a, Hsph1, Idh2, Idua, Ifnb1, Ift27, Il12a,
Il12b, Il1b, Ilrun, Inhbb, Inpp5e, Ins2, Irs1, Jagn1, Jak2, Kcnb1, Kcnj11, Kcnq1, Klf7, Lats1, Lats2, Leprot, Lilrb4, LOC134486712, Lrrc15, Lrrk2, Lypd1, Lypla1, Lyplal1, Lztfl1, Lzts2,
Macroh2a1, Madd, Maged1, Map1a, Map4k4, Mapt, Mark3, Mdfic, Mest, Mfhas1, Midn, Mir128-1, Mir128-2, Mir145, Mir146a, Mir148a, Mir199a2, Mir19a, Mir19b1, Mir19b2, Mir30c1, Mir30c2, Mir93, Mrap, Mrap2,
Mtnr1a, Mtnr1b, Mtor, Mup4l1, Naca, Ndufaf2, Nedd4l, Neo1, Nf1, Nfkbia, Ngdn, Nin, Nme4, Nmu, Nmur1, Nol3, Nos1, Npff, Nr1h3, Nsfl1c, Numb, Oprm1, Os9, Otud7b, Oxct2a,
Park7, Pde1c, Pde3b, Pde4c, Pde8b, Pfkl, Pias4, Picalm, Pid1, Pim3, Pkdcc, Pkia, Pkig, Plk2, Polr1a, Ppfia1, Ppm1f, Ppp2ca, Ppp2r5a, Ppp3ca, Prkaca, Prkn, Psmd9, Ptger3, Ptpmt1,
Ptpn11, Rab11fip1, Rab11fip3, Rab11fip5, Rab23, Rangap1, Rest, Rhbdf1, Rhbdf2, Rhoq, Ripor2, Rnf4, Rock2, Rptor, Rsad2, Sapcd2, Sergef, Sfn, Siah3, Sin3a, Sirt1, Sirt4, Sirt6, Snx12, Snx3,
Snx33, Sp100, Spi1, Srcin1, Srebf1, Srrm3, Stxbp5l, Sumo1, Svip, Syt4, Sytl4, Tax1bp3, Tbc1d1, Tgfb1, Tgs1, Tmbim1, Tmed2, Tmem59, Tmem98, Trim29, Trim40, Txn1, Ubac2, Ube2g2, Ube2j1,
Ubxn2b, Ucp2, Ufm1, Uts2, Vcp, Vsnl1, Wnk1, Wnk3, Wnk4, Yod1, Ywhab, Ywhae, Ywhaz
